Organism: Homo sapiens
Source: DisGeNET, all sources
Class: Neoplastic Process

Score 0.1 to 0.3 (3):
PTEN, SEC23B, KLLN

Score below 0.1, mostly text-mined (5):
CD34, ETFA, HRAS, MUC1, NRAS

Disease: Trichilemmoma
UMLS: C0334263
